Organism: Homo sapiens
Source: Harmonizome dataset HMDB Metabolites of Enzymes
Set type: metabolite
Association: protein-metabolite associations by manual literature curation
Measurement: association by literature curation

Genes (34):
- CPT1B (carnitine palmitoyltransferase 1B)
- MOGAT1 (monoacylglycerol O-acyltransferase 1)
- PNLIPRP2 (pancreatic lipase related protein 2 (gene/pseudogene))
- APOC3 (apolipoprotein C3)
- CEL (carboxyl ester lipase)
- PNLIP (pancreatic lipase)
- LIPG (lipase G, endothelial type)
- MOGAT2 (monoacylglycerol O-acyltransferase 2)
- LPL (lipoprotein lipase)
- LIPC (lipase C, hepatic type)
- DGAT2 (diacylglycerol O-acyltransferase 2)
- CPT2 (carnitine palmitoyltransferase 2)
- CES1 (carboxylesterase 1)
- SLC27A1 (solute carrier family 27 member 1)
- PLB1 (phospholipase B1)
- CPT1A (carnitine palmitoyltransferase 1A)
- LIPA (lipase A, lysosomal acid type)
- MTTP (microsomal triglyceride transfer protein)
- PNLIPRP1 (pancreatic lipase related protein 1)
- APOA4 (apolipoprotein A4)
- DGAT1 (diacylglycerol O-acyltransferase 1)
- LIPF (lipase F, gastric type)
- LIPE (lipase E, hormone sensitive type)
- APOA5 (apolipoprotein A5)
- PNPLA3 (patatin like domain 3, 1-acylglycerol-3-phosphate O-acyltransferase)
- P4HB (prolyl 4-hydroxylase subunit beta)
- MGLL (monoglyceride lipase)
- APOB (apolipoprotein B)
- MOGAT3 (monoacylglycerol O-acyltransferase 3)
- APOE (apolipoprotein E)
- CETP (cholesteryl ester transfer protein)
- CD36 (CD36 molecule (CD36 blood group))
- PNPLA4 (patatin like domain 4, phospholipase and triacylglycerol lipase)
- APOA1 (apolipoprotein A1)

Gene list: TG(22:5(4Z,7Z,10Z,13Z,16Z)/20:3n6/20:5(5Z,8Z,11Z,14Z,17Z))
Link: http://www.hmdb.ca/metabolites/HMDB55057
